Structure: testis sheath muscle cell
Species: Drosophila melanogaster
Database: Alliance of Genome Resources curated wild-type expression
Description: Muscle cell of a muscle that is part of the adult testis sheath.
Identifier: FBbt:00003558
Parent terms: is a gonadal sheath muscle cell; is a somatic cell of testis; part of testis sheath

Genes expressed here (9):
- chif (chiffon): (adult stage, in situ reporter) PMID:22926963; (spermatogenesis, in situ reporter) PMID:22926963
- sbb (scribbler): (adult stage, in situ reporter) PMID:22926963; (spermatogenesis, in situ reporter) PMID:22926963
- kirre (kin of irre): (adult stage, in situ reporter) PMID:21652648
- sns (sticks and stones): (pupal stage P7, in situ reporter) PMID:22841645
- Hipk (Homeodomain interacting protein kinase): (adult stage, in situ reporter) PMID:22926963; (spermatogenesis, in situ reporter) PMID:22926963
- fz2 (frizzled 2): (adult stage, in situ reporter) PMID:22926963; (spermatogenesis, in situ reporter) PMID:22926963
- CG13917 (uncharacterized protein): (adult stage, in situ reporter) PMID:22926963; (spermatogenesis, in situ reporter) PMID:22926963
- LamC (Lamin C): (adult stage, immunohistochemistry) PMID:23827710
- Mef2 (Myocyte enhancer factor 2): (pharate adult stage P8, in situ reporter) PMID:22841645; (pupal stage P6, in situ reporter) PMID:22841645; 1 more
